Organism: Homo sapiens
Source: Harmonizome dataset DisGeNET Gene-Disease Associations
Set type: disease
Association: gene-disease associations curated from genetic association studies
Measurement: genetic association by data aggregation from genome-wide association and other genetic association studies

Genes (9):
- ASCL1 (achaete-scute family bHLH transcription factor 1)
- EDN1 (endothelin 1)
- EPHA4 (EPH receptor A4)
- GFAP (glial fibrillary acidic protein)
- HTRA1 (HtrA serine peptidase 1)
- KCNK10 (potassium two pore domain channel subfamily K member 10)
- NOTCH3 (notch receptor 3)
- PLAU (plasminogen activator, urokinase)
- TEK (TEK receptor tyrosine kinase)

Gene set: Cerebrovascular Occlusion
Link: https://www.disgenet.org/browser/0/1/0/C0596298
